RBPJP3 (Homo sapiens): relations recorded in curated interaction databases

RBPJP3 interacts with CCNA2 (BioGRID) [PMID 17361108].